# HDAC9 (histone deacetylase 9)

Organism: Homo sapiens
Source: TFLink, small-scale evidence

Targets (31):
- CFLAR (CASP8 and FADD like apoptosis regulator): inferred by curator [TRRUST]; PMID 20087862, 15540114, 29087512
- MEF2C (myocyte enhancer factor 2C): inferred by curator [TRRUST]; PMID 11585834, 29087512
- HIF1A (hypoxia inducible factor 1 subunit alpha): inferred by curator [TRRUST]; PMID 20693714, 22172637, 29087512
- CITED2 (Cbp/p300 interacting transactivator with ED-rich tail 2): inferred by curator [TRRUST]; PMID 29087512, 18054336
- TP53 (tumor protein p53): inferred by curator [TRRUST]; PMID 15964798, 29087512
- NR4A1 (nuclear receptor subfamily 4 group A member 1): inferred by curator [TRRUST]; PMID 15623513, 29087512
- APP (amyloid beta precursor protein): inferred by curator [TRRUST]; PMID 29087512, 20145244
- MMP10 (matrix metallopeptidase 10): inferred by curator [TRRUST]; PMID 20693714, 16873063, 29087512
- ACTN4 (actinin alpha 4): inferred by curator [TRRUST]; PMID 29087512, 16980305
- ESR1 (estrogen receptor 1): inferred by curator [TRRUST]; PMID 21078666, 19185986, 29087512
- RELA (RELA proto-oncogene, NF-kB subunit): inferred by curator [TRRUST]; PMID 15964798, 29087512
- STAT6 (signal transducer and activator of transcription 6): inferred by curator [TRRUST]; PMID 21106524, 29087512
- MMP13 (matrix metallopeptidase 13): inferred by curator [TRRUST]; PMID 29087512, 18054336
- NFKB1 (nuclear factor kappa B subunit 1): inferred by curator [TRRUST]; PMID 15964798, 29087512
- PBX1 (PBX homeobox 1): inferred by curator [TRRUST]; PMID 29087512, 12609987
- MEF2A (myocyte enhancer factor 2A): inferred by curator [TRRUST]; PMID 12242305, 11585834, 29087512, 15194749
- HECA (HECA ribonucleoprotein granule regulator): inferred by curator [TRRUST]; PMID 17827213, 29087512
- HDC (histidine decarboxylase): inferred by curator [TRRUST]; PMID 17827213, 29087512
- CDKN1A (cyclin dependent kinase inhibitor 1A): inferred by curator [TRRUST]; PMID 20693714, 29087512
- DIRAS3 (DIRAS family GTPase 3): inferred by curator [TRRUST]; PMID 16158053, 29087512
- IGFBP1 (insulin like growth factor binding protein 1): inferred by curator [TRRUST]; PMID 29087512, 12609987
- PRL (prolactin): inferred by curator [TRRUST]; PMID 29087512, 12609987
- CDKN2A (cyclin dependent kinase inhibitor 2A): inferred by curator [TRRUST]; PMID 29087512, 19122829
- AKAP12 (A-kinase anchoring protein 12): inferred by curator [TRRUST]; PMID 29087512, 22584896
- IL18 (interleukin 18): inferred by curator [TRRUST]; PMID 11944905, 29087512
- CYP7A1 (cytochrome P450 family 7 subfamily A member 1): inferred by curator [TRRUST]; PMID 29087512, 17654698
- TNFRSF10B (TNF receptor superfamily member 10b): inferred by curator [TRRUST]; PMID 15964798, 29087512
- MEF2D (myocyte enhancer factor 2D): inferred by curator [TRRUST]; PMID 11585834, 29087512
- HSPA5 (heat shock protein family A (Hsp70) member 5): inferred by curator [TRRUST]; PMID 19417144, 29087512
- MYEF2 (myelin expression factor 2): inferred by curator [TRRUST]; PMID 29087512, 10487760
- MAML1 (mastermind like transcriptional coactivator 1): inferred by curator [TRRUST]; PMID 20203086, 29087512
